Organism: Rattus norvegicus
Source: Gene Ontology annotations
Aspect: biological process
Evidence codes: ISO sequence orthology

Genes annotated directly (2):
- Vamp8 (vesicle-associated membrane protein 8): acts upstream of or within, ISO
- Rasef (RAS and EF hand domain containing): involved in, ISO

GO term: zymogen granule exocytosis
The release of intracellular molecules contained within the zymogen granule by fusion of the granule with the plasma membrane of the oocyte, requiring calcium ions.
Identifier: GO:0070625
Parent terms: is a calcium-ion regulated exocytosis
